PYRILAMINE MALEATE
Homo sapiens, DSigDB

Evidence: PubChem bioassay activity

Targets (3):
- PAX8 (paired box 8)
- KCNH2 (potassium voltage-gated channel subfamily H member 2): Potency 8.9125 uM
- ABCB1 (ATP binding cassette subfamily B member 1)
